Gene list: HP_MODERATELY_SHORT_STATURE
Species: Homo sapiens
Database: MSigDB 2026.2.Hs, Human Phenotype Ontology
Description: Moderately short stature. A moderate degree of short stature, more than -3 SD but not more than -4 SD from mean corrected for age and sex. [https://orcid.org/0000-0002-6410-0882]
Exact source: HP:0008848

Members (6):
- HIVEP2 (HIVEP zinc finger 2)
- HOXD13 (homeobox D13)
- RUNX2 (RUNX family transcription factor 2)
- SELENOI (selenoprotein I)
- SLC26A2 (solute carrier family 26 member 2)
- SLC39A13 (solute carrier family 39 member 13)
